mmu-miR-6902-5p
Mus musculus, DIANA-TarBase v9

Targets supported by HITS-CLIP (3):
Abl2 Vcpip1 Epas1
